viral pneumonia
Danio rerio, Alliance of Genome Resources disease annotations

A pneumonia described as an inflammatory illness of the lung commonly caused by viruses such as influenza virus, parainfluenza, adenovirus, rhinovirus, herpes simplex virus, respiratory syncytial virus, hantavirus, and cytomegalovirus.

Identifier: DOID:10533
Synonyms: viral pneumonias
Parent terms: is a pneumonia; is a viral infectious disease
Evidence codes: IEA electronic annotation

Associated genes (4):
- ccl35.1 (chemokine (C-C motif) ligand 35, duplicate 1): marker via orthology, IEA based on CCL4 (Hsa)
- ccl35.2 (chemokine (C-C motif) ligand 35, duplicate 2): marker via orthology, IEA based on CCL4 (Hsa)
- ccl38.6 (chemokine (C-C motif) ligand 38, duplicate 6): marker via orthology, IEA based on CCL11 (Hsa)
- tlr9 (toll-like receptor 9): implicated via orthology, IEA based on TLR9 (Hsa)
